GPR143 (Homo sapiens): relations recorded in curated interaction databases

GPR143 interacts with DRD2 (IntAct) [PMID 34361094]; DRD3 (IntAct) [PMID 34361094]; GNAI1 (BioGRID/HPRD) [PMID 10471510]; MLANA (IntAct) [PMID 19717472]; RPS27A (DIP) [PMID 21730137]; SUCLG2 (BioGRID/HPRD) [PMID 10471510]; TYR (IntAct) [PMID 27720922]; UBA52 (DIP) [PMID 21730137]; UBB (DIP) [PMID 21730137]; UBC (IntAct/DIP) [PMID 21730137].